# PEO1

Organism: Homo sapiens
Source: Harmonizome dataset COSMIC Cell Line Gene CNV Profiles
Set type: cell line
Association: gene-cell line associations by copy number variation of gene across cell lines
Measurement: copy number variation by microarray

Low copy number (24):
TMEM94 WWOX FOCAD HACD4 IFNB1 IFNW1 IFNA21 IFNA4 IFNA17 IFNA16 IFNA10 IFNA7 IFNA14 IFNA22P IFNA5 ELAVL2 KLHL9 IFNA6 IFNA13 IFNA2 ALG1L2 IFNA8 IFNA1 IFNE
